Organism: Drosophila melanogaster
Source: Gene Ontology annotations
Aspect: molecular function
Evidence codes: IDA direct assay; IEA electronic annotation

Genes annotated directly (1):
- phtm (phantom): enables, IDA PMID:15350618; IEA

GO term: ecdysteroid 25-hydroxylase activity
Catalysis of the hydroxylation of an ecdysteroid at carbon position 25.
Identifier: GO:0035302
Parent terms: is a steroid hydroxylase activity; is a oxidoreductase activity, acting on paired donors, with incorporation or reduction of molecular oxygen, reduced flavin or flavoprotein as one donor, and incorporation of one atom of oxygen
